Organism: Homo sapiens
Source: TFLink, small- and large-scale evidence (part 2 of 4)

Targets, continued:
ACBD4 TUFM GIT2 SKA1 NKD1 ZNF865 TUBB2B GPATCH2L TRABD2B GLB1L3 SLC25A32 LDOC1 POLA2 DMRTA1 REX1BD YBX3 STMN3 ABCD3 TAGLN2 BNIP3L LIPG BRCC3 H2BC5 CHD7 PAWR
ZNF414 SIRT7 NAA40 ITGB2 PPHLN1 ZNF516 PHF3 KLC4 FEM1B EHBP1L1 ACVR2A SLC17A7 AUTS2 NUDT15 AANAT VPS37B UTP18 C17orf67 NET1 GREB1 PHC2 ATG14 CACHD1 MAP2K1 SMPD2
RPS4Y1 ABCF1 MORF4L2 PSME1 MTCH1 SPATC1L KCNC1 TCF24 ALDH4A1 SERF2 SCARA3 ERCC2 ZSCAN32 SLC29A3 KCNQ4 CHGB PI3 ICAM1 CXXC4 CDK11A LAMTOR5 VRK1 NRAS SIRT5 WRNIP1
LHPP ST8SIA1 DEFB123 RBL2 LRP6 FFAR3 CRIPTO ZNF217 C1orf52 VPS39 WDR59 NAB1 BLTP1 MYO9A PDHX BNIP3 RNF103 ABHD14B CGGBP1 HIC1 MARCHF3 PPM1F MRC2 ZNF101 NUP58
MC5R MAB21L2 GTF2B KRI1 TP53 GNPTAB TDH PACSIN1 RAB11FIP3 CYP51A1 DLC1 TRIM13 STAT5B HIGD2B PGBD4 ALKBH3 TBX1 CFAP107 RAD54L FZR1 ADAR ABI2 B2M TWF2 RAD9B
BEGAIN FBXO25 SLC38A11 PCNX1 ANO10 PLA2G4B PKNOX2 GID8 EMC6 PPP1R3D PXT1 GEN1 MAP2 PURB GNAI3 KIFC3 LTBR FRAS1 RAD23B PMFBP1 RO60 RAD51 ECE2 ATP6V1A HCN2
ARFGAP3 GCAT SDAD1 NRF1 DNASE2 CCHCR1 LARP1 METTL6 DTX4 SERPINF1 GPR137C FBXO33 KIAA1614 PYCR2 KCTD12 CKM SYT5 ATXN3 TUBD1 CT55 NRG2 CENPU METTL2B ARL2BP SOS2
ZNF391 GSG1L2 DENND2B ALDH2 HLX IFT27 IFT74 GLRX3 DYNC2I1 NBPF15 RPP40 EBNA1BP2 MLYCD CMTM4 ZNF800 CDKN2D GUCA1A RPUSD1 RPL17 MTA1 KRT10 PRKN FA2H ECH1 COL4A4
STOML1 ATP5F1E ARPC4-TTLL3 ARID3B MOSMO UBE2J2 WWC3 ZBBX B3GALNT1 MON1B BRIP1 OR2AT4 RSPO1 DKFZp434P228 ABHD17C SAMD10 DPP6 CBFB CABLES1 WDR77 PRELID3A PCTP PPP1R11 ENDOG CAT
LARP6 MANEA TRBV25-1 NTF3 PTGFRN BRICD5 MIEF1 LHFPL3 PXDC1 RPP14 SCML2 KIAA0232 MRPL28 AHR SP8 IQCB1 SYTL2 WASL DNAJC19 CNN2 POLR2F DOCK7 NFRKB IGLC7 DHX16
RBM6 MCU ARRDC3 MIXL1 LSM10 TIMM8B TEN1 SLC35D2 DPYSL3 ZNF705A DLEU1 MCMBP UBOX5 TRAJ34 DHX8 ADCK1 DDHD2 SUDS3 STX11 PHACTR4 DPP7 USP19 PLP1 XRCC5 RAB39B
MEFV GLE1 TRAJ7 CAMKK2 ANGPTL1 PPP2R5E THOC5 A3GALT2 STRN3 SELL HFM1 LRRC43 DFFA NEK2 SLC25A13 PDF NIPSNAP3A GNG7 MLLT1 DCP2 USF3 C9orf85 USP4 LRTM2 CPE
PTPN12 PAFAH1B2 KMT2E FRMPD2 ELAPOR1 DNAH2 SMAD2 TWF1 C1orf35 JMJD8 MEGF9 ZDHHC24 EDC4 ARHGAP20 SLC25A40 KCNE4 STAC HOXB7 VPS13D FRMD6 DDX18 SHANK2 NACC2 IRX5 DIRAS1
MRAP2 CEP170 PROSER3 SPPL3 ARHGAP1 FLOT1 MADD SLC45A3 RAB12 PLEKHA2 NHSL1 HSPG2 BCAR1 ARC CEACAM7 AGAP1 MLLT3 SKOR2 WDFY3 CRHR1 CTHRC1 GPRC5B PI4K2A LTBP3 IBTK
ZDHHC21 SDHAF3 ZDHHC4 PLAG1 KCNJ8 HEG1 B4GALT2 TALDO1 VOPP1 ERCC5 PPP5D1P PLS1 SNRNP35 CCDC110 CNTN1 TIMM23 TTI1 DNAJC8 GALK2 ORAI2 RNF216 DHRS11 FBXW5 CASP6 PCDHGA10
ARHGEF9 FPGS NIFK ITSN2 TMEM187 ZNF430 LIX1 MAN1C1 DYNLRB1 ISCA2 DMPK SNAI2 INSYN1 AKAP13 HNRNPH1 BCAS4 EIF1AY TRMT10B LYVE1 SLC30A4 IRAK4 CDC42EP3 PDE7A ADGRF5 AHCTF1
TMEM234 SARS1 STARD9 PRKD3 OSTF1 SIAH2 WDR5 PTPA RGL2 GAB1 GIGYF2 TOGARAM2 PIN4 NCOA6 MARVELD1 CHMP4C RASGRF1 LRRC4C TMEM74 RIT1 LRRC36 NDUFB11 INPP5E LY6K COA5
ZNF100 APTX LIPE DTD1 BABAM2 H2AC4 DNAAF6 ATP13A4 COPS7B EEF2 GALC VAPA SH3D19 CTBP1 RABGAP1 CDIN1 EIF4E1B FAM110A NSG1 PUM1 GPR63 COG8 TSPAN17 OGFR SLC5A5
CEP112 SERGEF ADRA2C SCAF1 RNF146 PFDN6 ABHD14A PANX3 HACD2 ERCC3 ARHGEF6 GEMIN6 BACE2 DDIT4L ZNF185 DNAJC18 PIK3R4 ITK RSPH14 SLC41A1 CHST14 USH1C CEND1 PLEKHG5 PDE4C
BEND7 KDM6B DLD ZNF528 SNAPC2 TMSB4Y TNFRSF11B ARIH2 DOP1B IFI16 GUF1 CCNE1 GNAO1 CCDC196 TAF6L SLC6A12 USF2 ATF6 OGFOD1 HSPA12A COL6A1 SMIM10L2B ITGB8 NINJ1 COG6
CCDC86 RAD51D C4orf46 ZNF622 CFAP54 PLPPR2 CHRM5 RPL35A MAD2L1 TRIM66 ZNF320 INO80 OTULINL CNTNAP5 PTBP3 SSH2 PAK6 OGG1 FBXL9P METTL18 CRLS1 COPB1 CDK9 ING5 FBXW4
GPN3 ZFAND2B RPL23A ZFYVE1 WDR4 ANTKMT RASAL2 RTF2 APOLD1 ALDOA PDE6B TBCB SAP30L ITGB1BP2 USP9X ZBED4 ITGA2B SSR4 USO1 ASMTL ANKRD27 SFT2D3 CYP2R1 CHIA UTRN
TMEM258 NPDC1 PEX11B KCNJ6 OPRD1 C17orf100 CXorf58 B4GALT1 IFT38 CEP250 ANKRD26 CCDC25 NUDT18 IGFN1 CEMIP2 NT5C ZNF599 FHIP2A RNF139 KCNA4 RAB4A FRS3 SENP6 CHCT1 INAFM1
TBC1D16 PRTG TDP1 TYW1B SLIRP HEMK1 INTS11 TULP3 FIG4 CARNMT1 JRKL IFNAR1 DNAJC25-GNG10 P4HA1 WDR54 KSR1 SYPL2 PUS7 IL4I1 SLF1 MDH2 WIPI1 MORN2 LMAN2 NAV2
ZNF492 ACSF3 MMACHC HIF1A SLC25A36 CETN1 TRAF3 TSPYL4 IL17RD SNED1 POPDC2 AKAP12 CSPG4 CHAC2 TGOLN2 CPEB1 SAMD8 MIER2 GNPDA2 LTK ENO4 ACSL1 SMC5 SREK1 MAP2K6
MKKS BMS1 DUS2 AP3M2 CABCOCO1 ERBB3 LRRC28 THBS1 UBE2G1 NUP214 SPAG9 PGBD2 RHBDD3 PSD3 PRR3 PDHB PLTP SLC44A1 DERL2 KIZ CDCP1 CCT2 DSTYK FARSA CRYZL1
GFM1 MPPED2 RBM28 ADAM8 MATN2 CENPP PUM3 ZNF841 COX7A1 NACA LINC03040 NUDT17 GNL3 HES1 SMPD4 HSPA4L CENPN PNPT1 MSANTD2 STAMBP DCTPP1 NEK1 ADCY7 RALGPS2 PPP1CC
TRAJ50 TIGD1 EGFLAM EDRF1 OAZ2 CENPI ZNF776 PSG4 MAEL POU4F1 LAMA2 DVL2 STON2 ZIK1 AURKB RTN3 TOMM40 DMTF1 BCCIP CCDC34 S100A1 SDC3 TULP4 AK6 PPAN
C22orf23 ATPAF1 KLC2 TOGARAM1 LMNA ODAD4 SELENOK PHKB SPICE1 TMEM127 EXOC2 SLC25A18 GSTA4 TLE1 CHMP4B USP31 HYOU1 SLC25A4 SLC37A3 ERGIC3 ZNF630 SLC9A1 A2ML1 ARMCX6 ZNF488
MTO1 DBNDD2 ZNF76 GHITM S1PR4 PPP1R21 ZNF174 THAP1 LRIG2 FOXP2 DIDO1 VPS26A TMEM98 DUS3L PSME2 PIK3CA HNRNPC FGGY ZNF644 OSGEPL1 CFAP47 FCHO2 ZNF273 BOD1L1 METAP1D
RPS12 MYD88 BEX2 CEP131 RBBP5 LAMA3 SKIC2 PLSCR3 MAP3K3 MBTPS1 NDUFA13 TRAIP CCDC187 MEF2D ENTPD2 SH3BGRL3 PLCD4 CDC26 RANBP17 GRIFIN OSBPL9 CATIP SEC14L4 UCHL1 SLC6A8
DMTN TTC23 EPS8L2 CORO1B NSFL1C ADCY9 MCCC1 NOL6 KCTD15 PRKCSH MAP4K3 PODNL1 KLHL18 FAM185A TBC1D9 ASCC3 CCNB1IP1 CHCHD6 SERPINB9 UFM1 NUBP1 DAAM2 STX6 ZC4H2 MKI67
ACAT1 ETV1 NUDT2 RNASEL FCHO1 TRAV8-3 PURA SPINT2 TRIM8 SAMM50 RPRML ZBED1 UBL5 USH1G TERB1 S100Z CCDC61 RFC1 CPSF6 EIF4B ZNF84 KIRREL2 CHFR PRMT9 OTOP3
TCP11L1 EZH2 EPHB1 RBM3 CHKB-CPT1B MRPS25 PPM1K KIF5B SPTBN2 SUPT5H KCTD17 CHML C8orf74 RPP30 LIMS2 NAE1 ASS1 ZFP64 KALRN CPLANE2 ADGRL2 PALMD PROZ RAB1B S1PR5
CPTP ZNF280D GNAS SPATA6L KREMEN1 PCSK2 PYURF FOXM1 AQP6 CTNNA2 SGTA HOXC6 ABCA1 RNF166 RSF1 HOXC9 SEC14L1 MORN5 CFLAR COL28A1 IKZF2 GCLM C19orf67 KATNB1 SMAD9
PKD1 PDE7B CACNA1F ZNF26 ARHGEF38 SCAND1 FGD4 NAXD TMEM260 UBFD1 ZNF594 G2E3 HEMK2 TXNDC15 ADAMTS15 TIMM21 AGMO SUN1 ABI1 SNX7 CALM3 NME6 CYSLTR1 PIERCE2 CCDC33
RRAGC FRAT1 UBE2V1 JUN SLC39A12 DIAPH3 SPC24 KLHDC1 GTPBP6 CCNT2 DYNLT1 RMC1 LSM3 METTL5 UGCG TBX4 CKB FGF13 OPN3 LCN12 DIAPH1 ARL5A SCRT1 TRAJ6 EPM2AIP1
BIRC2 INCENP TBC1D30 KCNAB2 RUSC1 SERINC1 FCHSD2 ACOT9 CACNA1B ESYT2 NIN ANP32B NDUFB2 DNHD1 NPY1R CLIP2 IRF2 NCK2 SERTAD2 GTF2A2 DPYD SPOP MROH7 SREK1IP1 PRRC1
ZNF784 PRICKLE1 RGPD8 EPCAM GPR107 TMED4 GOLGA1 MYBPC1 MAN1A2 IFT122 SGCE PDLIM4 RPL15 SYNE4 VEGFD RIMS2 ZNHIT3 SPIN2B SLC38A9 ZNG1B TLK2 UBE2K HESX1 TTC9C HSPA1L
XYLT1 STOML2 PLVAP GLA NR3C2 STAT5A KCNH2 ZNF763 ZNF470 TRNAU1AP OSCP1 ZNF362 ZNF438 OPTN ANKRD45 SLC12A5 GPRASP3 VPS13B PJA2 ITGA8 FAM174B NRM BBOF1 EML2 ZNF703
RAB33B SF3B1 BCAR3 RBM45 UAP1L1 CAPN7 AGFG2 F8 NFKBIA ZFP30 TUSC3 CHCHD7 CNOT4 F12 PATL2 GAMT IP6K2 XAF1 TBC1D10A CGB2 COBL CYTH2 PRKCI DET1 NEK3
ZBTB17 CHPT1 H2BC4 NRCAM PARPBP MIA-RAB4B N4BP2L1 SLC25A6 FTH1 EIF4G1 CDC37 LZTS1 IFI6 HCFC2 ZNF311 MGLL ARHGEF4 ZHX1-C8orf76 ANKRD62 PHTF2 FNDC3B CHD2 AOPEP SLC11A2 GPR68
WDR45B BMP4 ZFHX3 FOXA3 BIN3 PKIG CWF19L2 MPC2 SLC1A3 NCAPH2 POMT2 DNAJB13 SLC38A2 EIF5B USP10 COX8A MTX3 PLAGL2 PARK7 SRBD1 IZUMO1 TNFRSF9 VPS33B OXLD1 SEPTIN5
SLC26A7 PNMA8B PRRC2A IGFBP4 MED12 KIAA0930 ANXA7 TIMMDC1 DYNC2LI1 MMADHC BPHL RRAS NBPF9 STRADA LPAR1 EIF4H MAP2K5 TEFM MYO5B TOR1A MYO18A PRKAR2A IPPK POLE4 SUB1
ARMC7 KLHL11 DNLZ IFITM2 SPG11 ANKRD18A SGSM3 CCSER1 MYPOP PIGL KLHL3 NUP153 UBE2D2 MCM5 PLK2 ZNF449 VSIG2 MTFR1 ETAA1 CDKL3 HBP1 CCDC7 IPO8 SREBF1 ZFYVE26
ANO6 PLP2 HDGFL3 KCNA6 CHRNE ACAD10 RNF157 PPEF2 DICER1 ANAPC10 PWWP3A THEM6 PUDP RFC4 GPRIN1 PATL1 ZNF624 TRPC4AP VEGFA VASH2 SLC4A10 RSRP1 MPV17 RELA FZD8
SRSF1 MSL3 SPAG1 FUT4 PIM2 SPDEF TTLL5 BRF1 UBASH3A ZBTB2 KLHL6 JADE3 CNGB3 CDKN2A FOXK2 RAB17 ARIH2OS INTS9 GARS1 UBE2D1 IGFBP3 ESCO2 TRIP12 RNF25 CCNB1
ATP5PF FN3K ANKRD10 TOR1AIP1 ALDOC BRI3 NOP53 HBG2 TYRO3 POLR1F RNF126 TRIM56 MYB CENPQ CEP78 RASL10A PTBP1 SLC4A4 CPS1 LZTFL1 TANC2 DPP3 SLC16A10 NFKBID C11orf98
CDCA7L BBIP1 PPP2R5D HLA-B ABHD4 TOP2A PMF1 TNC BAG4 PLEKHA6 CDK2 MFSD6 UBA5 ZNF620 TMEM184C SKIDA1 ASXL3 PIN1 PLEKHH2 CCNG1 PEX11G MAMSTR NR1D2 RPS6 SLC39A6
GLIPR2 CACNA2D3 FAM111A MBNL1 SUPT3H ELL3 CDC5L UBE2V2 MOCS2 SMTNL2 ERVK3-1 HAPSTR1 KITLG FKBP14 XXYLT1 L3MBTL1 HES4 ZNF697 ZNF396 CDC42SE2 RBM43 GLI1 B4GALNT3 ZFYVE28 RGS2
ADPRM COPS2 ZNF331 ITFG2 KCNAB1 GFM2 CRAMP1 NUCB1 BIRC5 HEATR5B TBCE LHX9 PGK1 ASB18 HLA-DQB2 FRG1 UBE2O ASCL5 IFFO2 ZDHHC2 CEP89 HSPA13 PNPLA8 SUPV3L1 PTPRA
TCEAL1 ARPC3 NOC2L ZNF146 PSMA6 PNPO GGACT TRAJ18 STUB1 TNK2 NUP93 HTR7 PHKA1 SLC19A3 H2AC14 SAXO5 MIPEP GDF5 CREB3L2 RAB11FIP1 CMSS1 UBE2R2 ARL17A ZNF177 POLM
BCOR TRAP1 TMEM217 TRABD MFSD8 CIAO1 MTFR1L CCDC106 AFF4 ZNF181 SCAP TMPRSS13 GBP5 PSMA2 LRRC37B CNTN4 UBAC1 ANGEL2 EIF2B4 HEYL NUP133 ACSL3 KLHL26 WAPL NIPBL
MT-ATP6 RFWD3 KARS1 GGT1 NT5C3B SUPT16H ALKBH6 SACS SUGT1 PCYT1B CLINT1 CRYM PRR14 UQCRB HSPE1 SETD7 GDF11 ATP5IF1 VCF2 CNGA4 SALL1 MAP3K11 CEP85L CCT5 MDH1B
PTPN23 ANKRD11 POLA1 CCNP PIGF NIBAN3 IDH3B SACK1G CRYGS MBLAC2 MAP4K4 OGFOD2 NUP107 ECI1 ST13 SCNN1B SF3A2 CCDC28A PGAP1 CENPT CRYBG3 SFPQ PEX19 EPS8 IFT57
RNF40 ZNF425 NDOR1 ANKS3 SRPX KLHL23 ZNF831 MON1A HEPH PGAP3 SLITRK6 NDUFS2 TTLL3 TNNI3K VAMP8 DCAF6 GPR4 GPS2 KIAA1549 GALR2 C1orf159 PPP2R3C PPP3R1 VPS13A RACGAP1
EBAG9 INF2 EIF4ENIF1 GRTP1 TEKTIP1 CTNNB1 MAP1S CSNK2A1 SKP2 RIC8A LPIN1 PCARE MAP3K21 FBH1 CRYL1 ZNF710 KATNIP ST6GAL2 SLC35G6 ANP32A SPTY2D1 SQLE FAM171B NIT1 DBX2
RAPGEF3 C2orf68 MAPRE3 PDIA4 KLHDC8B KDF1 VHL MPC1 TBX10 ZNF586 SLC7A6 SLC35E3 RREB1 TMEM179B RNF11 NPLOC4 ZNF227 TMEM232 KRT10-AS1 PHIP B3GALT2 FILIP1 PDE4A DHX58 GLI3
ZSCAN30 NPPA DHDH ERG28 MED6 LYPLA1 TNRC6C CREBL2 PRSS51 NANP SOCS7 ST6GALNAC3 ENOPH1 EIF1AD DIXDC1 PGGT1B BMF FCRLB CYB5R5 CPLX4 AAMP SLC38A3 DDX53 ZCCHC12 PHF14
EOGT MIX23 PEX6 CTSZ ZFHX4 E2F8 LRR1 ZFPL1 AGPAT2 TMEFF1 LAMTOR1 AP3S2 MAP2K4 RADIL ZDHHC16 GSK3A NEK7 FOLH1 AMMECR1L UQCR10 SLC15A2 CCDC47 RPS4X CD101 ATF4
TSPAN18 MAP4 LYPD6 COX7A2L KIF6 PSMD5 CPA6 UBE2I SYNGAP1 PAN2 CEP128 CRACR2A FCER2 ARMC5 ZNF607 MTMR7 ZNF646 CFAP20 FIBCD1 MAP1LC3A UNC80 NBDY NDUFS7 TMSB10 ANAPC5
RPGRIP1 NFAT5 CGN E2F4 NR1H2 MT2A CACNA1D DEPTOR ITIH4 WBP1 PHPT1 CAMK2N1 C8G PSMB6 HOXA4 MERTK MACROD2 CCDC88C GRPEL1 SETX FOSL2 LLGL1 ARPP21 MRPL43 RARA
KIAA1586 GSTM3 ERP29 DEXI NPRL2 MIS18BP1 TTC22 KIF27 ACTN1 SETD6 SDHAF1 SNX24 ARSK FN1 KLRC4 RANBP3 SYN2 ZNF717 MEX3D CUTA ATP5ME LGALS4 SLC25A34 TMUB2 TANC1
PTHLH TMEM130 EXTL3 CWC22 UPF2 MAP2K2 TTC34 MEOX1 COG2 SLC39A13 RAPGEF1 ZNF521 SMAD6 GRM6 STAT6 AKAP17A RIOK1 SLC25A16 MED1 C1S DDX60L EDDM13 TRNP1 STON1 NUTM1
KLF15 C9orf40 GHRHR ITGA6 MAP7 ZNF419 RPL36A ARHGAP19 LACTB PPP2R5A PITX2 WDR5B TOP2B ZNF592 MOCS3 TM7SF2 RND1 TSLP TC2N MYL12A DYNLT3 F5 USF1 CTTNBP2NL EGF
ACSL4 NEDD4 TRIM49B SLC7A6OS MRPS33 FGF7 HSPB2 LITAF SFTPD WDSUB1 DLX3 POGZ EXOSC3 LIX1L JADE1 PSMA7 TCF4 TAS1R1 NHLRC2 ST8SIA6 ATXN7L2 NFIX SLC30A1 SSPN CCDC138
GDPD5 DUSP13B CTSV DDX19B IQCH TRIM15 BPNT2 IL4R SDR9C7 ZNF709 NAGLU AHNAK2 PPCS C12orf60 EXT1 NDRG4 STX4 MAD1L1 STK35 EIF2A LYPD5 CARMIL1 AZU1 PHC1 KCND1
HEXA CDKAL1 DISP3 VPS18 ABCB10 PRAG1 STUM GYG1 CHD9 CCDC39 BBS12 ABCA3 ETFA GABRA3 SLC35A5 SPTSSA TMEM192 RFX7 TTC39C GREM2 ROCK2 SMARCC2 H2AC7 RBM18 TICRR
S1PR2 GRAP2 TMEM209 RALGPS1 HMX2 ZNF506 NCAPG TXNDC2 PIWIL2 TSPAN32 F2R FBXO22 HOXA1 PTCD1 ZNF263 MAGI1 ALDH1L2 GRB2 ZBTB11 WDR91 ATAD3B SYCN OSBPL3 TCF12 RHOC
MROH6 MAPK8IP1 COX6A1 IFFO1 CYP27B1 CCDC146 LRRC63 ERC1 GOSR1 DISP1 TFR2 ESRP2 ZNF324 MYRF LMBRD2 TUBA1C CKAP5 TMEM42 NDUFB3 ZGRF1 PAXIP1 ZNF444 CEP295 C5orf63 COL6A2
SH3KBP1 PTH2R DRC2 POLI RBPMS2 RPSA TUBA1B PRPSAP1 BDP1 MAP3K8 KDM7A RNF114 TIMM23B KLF13 PHF5A VMO1 RSBN1 NUMA1 SYAP1 ACTG1 FOLR3 MIDN ABAT ZNF443 SLC30A5
MCOLN2 CLIC1 HSPB3 USHBP1 LCN8 ARG2 TRMT44 EPHB4 AHRR FAM120AOS GTF2F1 HSPBP1 KIAA1755 PCSK9 ZNF221 STIMATE-MUSTN1 PSMD2 NFATC1 PPIL1 NIPSNAP3B PCLO VWC2L TXN2 TSPAN13 HDHD3
NRTN SMARCAD1 TMEM64 EIF3B TRBV6-1 BAK1 SPAG8 WDR1 ZNF33B HNRNPUL2-BSCL2 PEAK1 RCN3 C8orf48 HAPLN3 CTNNA1 CCDC88A MYO1A ROGDI MTSS1 KCNH8 ZEB2 SCUBE1 DCTN2 MMUT RPS20
SDSL ATF7 SLC25A10 SNRPB SLC7A11 ZNF207 BRINP1 ATP1B2 GMFB HDAC5 TMCO6 CMTM6 RORA PDXP DGLUCY TOMM40L HMOX1 ELOVL6 FGF21 GNS SULT6B1 EMX2 SAYSD1 UCK1 KCTD21
NUMB MTRFR TEX22 DNAI4 DNAAF3 TBX20 COMMD8 PDE12 SEMA7A TBC1D17 PGP LRRC7 FAM219B ZSWIM8 RPS8 DSTN JDP2 KCNN3 ST3GAL2 RANBP10 SLC12A2 COMMD1 ESRP1 ERO1A CATSPERH
PCP2 TMEM141 FAM86C1P TPH2 TEF BUD31 PIM3 TRBJ1-6 FERMT3 OPA3 RNF13 RNASEK-C17orf49 PRDX2 INPP5K BAZ1B TSLIG3B SCAPER CCDC167 DACH1 CHERP HDAC4 ANKRD31 CCDC70 NXNL1 HPS6
ZFP2 PLEKHO1 EDEM2 ABCA7 CASQ1 ALOXE3 OCIAD1 ZWINT KLF7 CYBRD1 NAAA SEC63 IL10RA PELI2 ACER3 CSNK2B FBF1 TTLL4 BMI1 MRFAP1 GOLM1 EIF3D IRGQ PTGES3L APBB2
ARID5B TM9SF3 COL11A1 RAB14 TNFRSF8 TNRC6A ZNF92 BMP8B ABLIM3 FIRRM ITGA10 RGR MYBL2 THRAP3 VMP1 MRPL16 MARCHF7 TRAPPC5 CCRL2 FKBP7 TRRAP AUH POFUT2 NEDD8-MDP1 COL1A1
GPR180 GAN TBL3 C3 SIX4 POMZP3 ESS2 VPS36 ADIPOR1 ARID1A METTL13 RWDD3 GRK2 PDE4D WNT10B PAQR8 COPG2 ABCC9 CLDND1 AQP5 CNOT1 RCN1 CCM2 KPNA2 GOLGA3
PDE6G ARL16 RPS2 B4GAT1 TERF2 GIPC1 ARFGEF3 PIK3C3 LSM6 CBR1 CDK4 SLC25A24 CEP76 HID1 SNX8 KRABD1 ADAM29 UTP14A SNX9 GH1 PMIS2 RPS15A BYSL YIPF7 APOBR
FMNL3 PCNA SMARCAL1 ZNF814 ACBD6 RPTOR NUBP2 ACAA2 KCNIP3 ERICH6B EIF4EBP2 G6PD C19orf81 SNRNP25 CDK2AP2 PLAU CRKL MFN2 SLC26A6 SCN8A UHMK1 DYNLT4 TMEM117 LEPR NICN1
NPEPPS ITSN1 COX19 SORBS1 STXBP2 FOXO3 SMIM12 CHORDC1 NFKB1 PRMT5 FBXL2 JAGN1 KIFBP NDUFA10 PNMA3 KLHL42 PER1 PADI2 CDK5RAP3 GALNT17 EXTL2 SPRY1 CHSY1 STX7 JMJD1C
SMCR8 LRATD1 C9orf72 FAIM CHMP3 VWCE LRAT DCT TMED10 TMEM200B ARSB CFAP97 CREBBP RPA2 ASXL1 STAG1 MCF2 ELOVL1 EVI5 SYNPO VAMP4 MICALL2 TAS2R10 TMED1 SLC6A9
SLC45A4 TMLHE LIPT2 MPZL1 DCAF4L2 EAF2 SSU72 CCDC180 CAPG HAUS5 SAMD12 RB1 HMGB3 NSL1 ZC3H15 ING1 OTOP2 MRTO4 VCP CSPG5 ZNF587B PAH DHRS13 CDC25C DRC3
ATP6V0D1 BAZ1A HSPA8 NPAS1 TLE3 DUSP26 GPR137 TP73 ZNF559 CES1 EIF4EBP1 RHNO1 EIF2AK3 SLC25A44 KIF26A ICAM5 SMARCD2 KMT5A YPEL2 CATSPER2 COL8A1 TLE6 PDS5B ZNF197 ELL2
RUNDC3B SLC16A6 GCDH CMTM3 SLC10A5 SMYD1 TTLL12 NUFIP2 MOSPD2 UNC5A KLK11 MYDGF EXOSC8 AXL TST LYPD2 POLR1G MELK SLC33A1 TYW3 ZSCAN26 FRMD3 GALNT4 MTRF1 STYXL1
UTP23 C18orf54 APOC2 ZNF880 CMIP ITGA9 SPTBN5 TIPE2 ARPP19 STARD3NL RNF187 GRWD1 TRIAP1 MBTPS2 SNAP25 SRRM3 CIP2A DZIP3 CTSD TMEM254 TRAM1L1 MCM3AP SPCS3 EEF1AKMT2 TM9SF1
L3MBTL2 GFRA1 BOP1 TGM5 PIK3C2B PIF1 ELOVL7 MAGEH1 SRSF2 GNRHR PLCD3 DMAP1 ANO8 UACA SH3GLB1 NCAPD2 MRPL46 POPDC1 B3GAT3 TMEM230 KIF2C DAND5 TLR5 SNX19 SLC67A1
MAGEE1 ALMS1 PPP1R10 MED25 GMPS TLCD3B GRK4 TAB3 GLUL FUOM HNRNPA2B1 DCAF1 CBX6 TAF1B HSPD1 C2 CC2D1B EIF4G3 PAIP2 RFNG RAMP1 LAMTOR2 STRIP1 MFAP4 FASTKD2
PKD2L2 H2AC11 PDSS2 ZNF500 C7orf25 CORT APBA3 SLC67A2 GALNT13 NEGR1 ARPC1B NTRK1 ZNF358 CADM1 HARS1 SLC25A19 COL25A1 H3-3A PPM1G RTN4 USP47 CNTROB PANX2 SLC9B2 WASF1
WT1 POLR2H HBQ1 STXBP4 CEACAM19 TNPO3 SPRR2A HES2 SLC9A6 SMCO4 PPP1R16A STRN ANKZF1 SORL1 FEV RSU1 SLC34A3 TRIM41 STK17B DMRTC2 TUT7 LCMT2 BCL2L2 WEE1 CNGA1
IPO5 BCS1L CDH7 MT-ND3 C15orf61 POLRMT RPL32 DYM UBQLN1 RUNX1 RNF141 CSF3 SLC25A28 ANKRD13D ZNF275 EYS ATP5PO ABRAXAS1 SLC5A11 SLC60A1 FBLN1 ERMARD ZNF212 DPY30 NASP
NLRX1 HYAL2 ZCCHC2 FSD1 APOBEC2 KLHL20 SPDYA DENND6A LATS1 KIF23 HSBP1 CARD9 STK26 ZNF766 TM9SF2 ETV3L NCCRP1 RIIAD1 SEPTIN7 ZNF888 DDX27 KLK1 TXLNG NIPSNAP1 TMCC2
ZNF44 ATP6V0B PCYT1A BRD3OS MR1 TRMT61A MPP3 CYB5R2 NCKAP5 DYNC1LI2 KPNA4 EPAS1 EVC NEURL1B PEX39 BICC1 NDUFAF6 FREM1 TESK2 MAP3K6 SART3 ZBTB48 NFYA COG7 TAFA2
ME3 BRD7 ERI3 STAT2 CXCL1 POMGNT1 CNIH4 ETNK1 PHB2 FDX2 CCDC90B LYSMD4 PRKAG2 CYTIP MAPK7 DNAAF10 ZFPM1 BLOC1S2 KRT13 RLF GPHRB PIDD1 CNP HAS3 BEND6
IFI44 RAB13 GBA1 MARCHF6 NOTUM PDE4B YOD1 BMAL2 ERO1B SHISA8 SCFD1 SSRP1 LYSET DHX36 SLC26A4 XG ADPRS SPRY4 KLHL24 MICU2 PSME4 POLR2J2 STIL TRIR DNAJB14
SDHAF2 ATP2C1 MAP4K5 CDC34 SDE2 ARMH1 PEX1 WDR45 HSPA9 MTRR ACTB BAALC UBE2Z POLN EIF3L ANKRA2 GLRX NSUN5 KRTCAP2 IQCN FBXL7 HRAS DHX35 KIAA1217 RPL18A
DUSP1 RGS9BP HIF1AN RBMX2 TEKT2 XPC GALNT1 NUP37 SDR39U1 ATF2 SIKE1 M6PR TDP2 CNPY2 COPS8 SLC28A1 MACROH2A1 CILP KANSL2 FAM221A SMIM7 ZBTB20 HPS3 PEG10 CDKN2B
ATP8A1 PRR12 ASPHD2 PROSER2 ATP5MC2 NDE1 SLC7A5 OR2A5 BORA TUBA4B PDE3A BICRA ANXA11 COL5A2 CRYAB SLC7A4 EXOC3L4 SECISBP2L RASA2 ABL2 EEA1 ZNF512 AIDA NRIP3 AMZ2
TOMM20 NPPB KIF7 ZHX3 CEP85 AVIL KCNK5 MYO1C DMXL1 PFKFB3 NBPF1 TDG GYPB SCARB1 IKZF4 KLHL4 RPS17 DIPK1B LAMA1 TIPIN MAK ARHGEF12 RRAGB DCTN6 UTP25
ARHGAP32 MRPS22 PITPNA BTK COMMD2 TRAF7 INHBE ALAD PPM1L EXOC6B CTDP1 ATPSCKMT ATP6V1G2 APPL2 TDRD12 CLDN1 TPCN2 HECTD1 NME2 LRRC74B ZNF200 ANKLE2 MKX PNPLA7 BRI3BP
ZNF561 RYBP DR1 PPP4R3A GMCL1 HEATR6 HSP90AB1 ARHGAP40 TRIM44 ZNF30 NOL10 MDS2 RALA ZNF222 SIRAL1 ZNF287 BTN2A1 H3C1 UST LRRK1 FEZ2 RSL24D1 SEMA6C YIPF1 MARCHF1
SMURF1 TTLL6 ANK2 CYCS UNCX KRT3 DZIP1 A1BG ZNF18 TOB2 HTATIP2 ARAP1 CHCHD4 RNF168 REEP1 SPHK2 COMMD3-BMI1 PCDHA6 ELSPBP1 FAP TICAM1 LOC102723971 MTDH ZNF581 CDC25B
HSPA2 NUDT4B KIAA0753 DBR1 WDR93 MT-CYB PTPN2 ZFP82 RSKR CDAN1 APAF1 SNX25 SRPX2 RNF214 BICDL1 PCDHB11 PROS1 KCNK1 CYP26B1 SUMF2 ZNF148 MFAP3 CPA1 EP400P1 CA4
ENOX2 DHRS7 COL2A1 CPSF2 LITAFD LIAT1 MARCKSL1 NUCKS1 DRC5 SAFB2 FAT3 MAP2K7 POP5 ZNF417 CTDNEP1 CLUL1 LYPLA2 PARVB JAG2 PLAGL1 KIF17 CSTPP1 ZBTB37 ERCC6L2 ATXN1
R3HCC1 KCNF1 RIOK2 LRIG1 NEDD1 AMBP GRK6 RNF121 VILL FOLR1 SEL1L BRMS1L TCAP BEND5 PLAC8 DCN CDC42EP2 GSTM2 TMEM138 DUSP10 RPS23 UBE4B HTR5A MTA3 CCDC148
GDPD1 ZNF77 E2F2 PEA15 GPC2 PRKAA1 APC2 TET1 CSF3R ZNF160 CLIP4 PTGES3 HSD17B1 PYGB ANAPC13 BMP1 RRP1 ZNF891 KNL1 LLPH FBXL18 GATAD2A DSP PPP1R26 UBIAD1
CASC3 C10orf90 MRPL17 DCAF12 SHFL DUSP12 PGF CAPZA2 MST1R IL10 TUBB4B NUDT8 PRPH2 SPAG5 STX16-NPEPL1 RUNX1T1 AK4 USP11 HIPK2 COMMD6 NHSL3 NCAPG2 P3H2 DAGLB ZNF91
SRSF9 SUMO3 ECPAS STAMBPL1 NUP155 CPNE7 RNF14 TGFBI FAM117A ARFGAP1 PIGT ACBD7 KLF2 LMOD3 EMILIN1 SERINC3 SEC22A PGS1 RHOV CRB2 KIF4A ZNRF2 FAM162B CNOT2 SPTLC2
DLGAP5 MACF1 SLC66A3 FZD9 UNC5B LOXL1 APEX2 AKR1B1 TRMO KCNJ13 MIMS2 TBC1D2B CACNA2D4 MBOAT7 NAP1L1 EML3 SLC13A3 STEAP2 MYCN MAFF EPHA5 GMEB2 MBOAT1 MLH1 SEMA3F
PTTG1 ZNF347 TNFAIP1 KHDRBS1 RPL23 SLC15A4 VGLL2 CXorf65 CCDC71 SLC60A2 ZBTB49 SF3B4 C1GALT1C1L MRPL47 FNBP1 FSAF1 SND1 FAM161B CCDC22 RBM20 COL7A1 SACK1D TAS2R14 FAM149B1 NKRF
WRAP53 PHAX SBNO1 PIK3CG TSEN34 RPGR RD3 GRB10 ZNF652 CELF4 NR2F1 SERINC4 BTBD7 EDEM3 KIF22 OS9 ZNF680 GABRQ COL4A3 PDE9A REEP5 PRPF3 ARHGEF16 NIBAN1 IGLV11-55
NBPF26 TRHDE VSNL1 CCDC120 NR0B2 ZBTB33 TMEM128 EEF1E1 LDLR ATXN1L CS TEX38 CMC2 DISC1 CD3G EMC9 TCERG1 ASB7 H2AX BIRC3 GULP1 NUS1 EFL1 EIF6 CLSTN3
RNF227 MTFR2 TRAPPC1 FAM47E SEC23B TEX52 ZMYM5 NEDD9 ARPC5L BZW2 CALD1 NRIP1 TIMM22 NUDT5 ASMT COL20A1 PTPRU P2RY1 TRIM16 KBTBD8 ZNF441 CD9 STOM ZNF202 MYO5A
RNASEH2C ZNF860 ZNF668 COL23A1 TUSC2 PGPEP1 DCUN1D3 KLF16 TSPAN10 CUTC PRSS12 LMBR1 FOXL2NB SNX16 THEM4 PTCH1 ZNF318 NCOA3 KLF10 SERPINE1 LAX1 ODF2 SAMD9 CECR2 MTOR
SELENOP LUC7L2 KIF18B CST3 TRMT5 PCGF2 SHISA5 ACTA2 PPP2R2A TOX3 PGM3 PAOX RABL2A DMC1 PLEKHA5 ANP32E CHI3L1 CRADD MIOS ZNF562 CENPH PNPLA1 TFB1M CDC123 ABCA4
BTG2 CBX8 STPG3 CIMAP1C JRK FIS1 GPR19 SH3BP5L MYO1H SUPT4H1 CD300LG SPINK4 SERPINE2 P4HB ZNF711 NSD2 FOXL1 ZXDC NXPE3 AKR1A1 ZNF695 HIP1 SRPRA ZNF136 PRDM2
UBXN4 LINC02693 ADGRL3 PARP9 COL16A1 TARS3 P2RY11 KIAA1191 RNF111 RND2 EI24 ZNF285 HYAL1 ANGPTL2 SMPDL3B SSNA1 SYPL1 ZNF875 ETV5 TXNL1 HM13 AMACR DNMT3A MINDY3 UBE2B
CLSPN ENY2 NXN AP1S2 VAT1L MAML3 CHEK1 CETN2 RAB42 PBX2 DHX9 C19orf48P FOXJ2 PLCB1 AKAP11 MKNK1 SHOC2 UBA3 HCN3 LSM12 PRMT2IP CLMP SCHIP1 ZNF248 GALNT10
DTX3 SKAP1 SGF29 PIBF1 PKM SLC26A1 KDM1A MTERF3 TMEM14C MRPL12 STK16 CCDC15 ERI2 CDC50B ZNRD2 NEK10 APOL3 KCNU1 BID ADGRF4 SH3RF2 RPL9 DCUN1D1 EIF2S1 ZNF45
ZNF529 ATP8B2 DHTKD1 LARS2 ZEB1 NME1 SELENBP1 IRAG2 MPHOSPH10 UBLCP1 RXRA VPS28 SAMD13 SHD UEVLD SPACA9 EFCAB10 ERMN LRP5L TTC32 ZNF852 GRSF1 MCL1 SH2B3 MED4
KANSL3 RNF180 RAC3 NMNAT3 STC2 NCS1 SLC2A11 IFT56 MYO7A NBPF11 CEBPG C17orf58 ADH5 RAB11FIP5 MLLT6 ZNF557 DOCK4 TPRG1L CENPM PSMC3IP FSBP KCNJ4 SCD5 NARF ARLN
SELENOW ERAL1 RAPGEF6 NOL9 CCZ1B CEBPB SLC4A2 LRRC23 CMPK2 ATN1 TMEM178B DECR1 MAP1LC3B2 NIT2 TMEM205 METTL17 CDC42EP4 GABRG2 DTX3L AFG2B MIP RNGTT PRSS16 CCDC157 OXSR1
LIF ARHGDIB AKIRIN2 B4GALNT4 TTC7A NFATC2 MYT1 ARSG EIF5 DOT1L DEPDC5 FBRSL1 ZFC3H1 PDCD7 TMEM222 PPIL3 UCP2 SAG DGKZ DYNC2I2 AKAP7 CHKB GTPBP3 CTSF OBSL1
CYTH1 ARHGAP27 NBAS ZNF439 MFAP5 HMGCR SPNS1 ZC3H4 APLF ZNF829 DDX19A SSBP1 KBTBD11 ITPKC ISL2 ZBTB39 CILP2 AXDND1 NDUFC1 MRPS28 NUDT3 ROR1 SH2B1 GAS1 THAP9
CYFIP1 NEK8 PRR13 ATAD2B MRPL36 COQ6 EPB41 VKORC1 SYT12 PRCC ALG11 CYB561D2 COASY ITCH PIR L3HYPDH TSPAN12 HIGD1A VANGL2 CEP44 INTS5 KIF5A ZYX RMDN2 ZNF628
CREB1 GHR TTC17 PABPC1 TADA3 FECH ZNHIT6 SCNM1 CCDC9 TRAV13-2 NBEAL1 DEK MARCHF8 SYNJ2BP FDPS SGCD HOXA2 NPW SF3A3 IGLV3-10 ANKRD23 CINP PXK NUP62CL WDR74
UBE2C CEP164 PNO1 EFCAB12 PTPRZ1 KIAA1671 PRUNE1 MYO6 ACSM3 PRAF2 CATSPER1 CACNB2 TMEM50A CD2BP2 CCDC183 SIX3 TM2D1 UBP1 CHAF1A SLC7A2 CHD6 SLC16A14 MSX2 RHBDD1 MKRN2
HHLA2 ALOX12 CD81 CENPF TLNRD1 ETFB SPATA13 TRBV6-4 PCOLCE AJUBA FCHSD1 RAMP2 NSMCE3 NEURL4 ROM1 OAS3 RPL37A THAP10 PLXNB3 DRG1 GPX4 ZFP28 KRTAP4-9 FEN1 CRX
ADRA1D DIRC1 MMP19 PNCK C8orf33 ZNF33A GNPAT NDUFB10 SYCP1 PQBP1 TNFRSF13C TENT5A RASD2 SELENOO PIAS3 MGST1 EVC2 CAPN14 UNC119 VRK3 NEBL DIP2C ANG MICAL2 BBLN
ZNF432 SHTN1 CLDN23 CEP57 SYCP2L ABHD11 CDH23 RPS25 GIGYF1 LGR6 SEC24A SPATA2 DPY19L3 TLCD1 PGD PCGF5 XPO1 LRIT1 NXF1 PLK4 CCDC17 ZNF625 AP1G1 PRKCE CEBPE
IL6 TBC1D13 HINT2 BLOC1S5 P3H1 ADRA2B ARHGAP44 RBM47 FNIP2 ITPRIPL2 EEF1D LHFPL5 RASIP1 CLCN4 PPDPF H1-3 PCCB GBE1 IMPA2 POLR3C ANXA6 CACYBP WASHC2A AKAIN1 PKP3
CNTF COA3 HHEX CSNK1G1 ZNF730 ZNF503 SLITRK3 HEXD HERPUD1 CRISP1 SLC43A2 H2AC21 PON2 SGTB FBXL3 CC2D2A KDELR3 BNIPL PAIP2B KAT2A C21orf58 MFSD2B PCYOX1 VCPIP1 G6PC3
DPH1 FOXP1 ACSF2 HOXB6 LY6G6E LYRM1 XKR9 CCDC194 TMUB1 MYG1 NXT2 MAFB RPS10-NUDT3 TEAD2 OVCA2 MAP7D3 METTL15 FAM43A C1orf53 MRPL39 FOXO6 CETN3 PRR36 P2RX3 RMND5A
TNPO2 TMOD1 ERICH6 LRRC58 RTN4R WASF2 RASL11A ZNF281 DMAC2L MPDU1 HERC2 STAR LSM14A PTPRM FBXW9 SPMIP3 GABRR3 CDH11 TRBV5-5 APOE CHRAC1 RAX2 ARSL SULT4A1 AXIN1
MATN1 LEFTY2 CSRP1 BAG2 PTOV1 ATP11B WDR70 MID1 SLC75A1 REST SPEF1 TMED3 BCAP29 CGB7 FADS1 NDFIP1 MRPS5 GNB3 ROBO3 SRSF5 NSA2 TOP1 IL18BP ATP2B2 TRPM1
ZNF699 NFATC2IP LYL1 SMAGP VAV3 NRN1L C14orf132 LIG4 TPH1 TERF1 NRSN2 COLGALT1 MOK INPPL1 ZNF385B PLCL2 NES BOLA1 ICA1L FGFR1OP2 RAB11B SPIN4 WNK3 DORIP1 CDH15
C3orf18 SLC12A7 MGST2 TOR1AIP2 MREG LRRIQ1 C3orf38 SAXO4 DCBLD2 GPHN BCL2L12 CCL26 URB2 ZNF37A KLHDC10 RASGEF1C ZCCHC14 CORO2B KIF26B CLIP1 NAGA LDLRAD4 TIAL1 BCL11B ST7L
RNF181 HS6ST2 TMT1A GHDC RDH11 NELFA PPFIA2 USP49 WDR75 TRAV10 MEGF8 AIF1L PSAP ZNF250 MTHFD2L MTARC2 PARP3 FAM177A1 FZD6 KAT6B PGBD5 PALLD ZNF394 GDF15 TMEM80
ZNF7 RUNDC3A PRSS8 SLC9D1 EREG PLXDC1 TECPR1 ONECUT1 ABCB7 FPGT EFCAB5 PRPF40B SPMIP10 SPECC1 MMP16 WRAP73 GLOD4 POFUT1 NHLH1 SLC35E1 SLFNL1 AAMDC PPP5C ANO7 TRA2A
VASN AKNAD1 EIF3E TCEANC PPP1R12A MMAA ZNF579 LKAAEAR1 AIFM1 STK25 RPS10 ST3GAL6 CAMK2D FAH KCTD3 RTEL1-TNFRSF6B ADAMTS4 DYRK2 HSF4 ZSCAN5A LIN54 TMEM171 ADAMTS9 UBE2T CHRNG
PAFAH2 PTGDS SPAST MAP3K7 UBE2H SPAG16 IPO13 PLEKHG2 RPL35 USP13 MAPKBP1 CSNK1G2 LHX3 VAC14 PPIL2 GNE DNAJC21 MUSK SLC25A51 ESM1 MFSD11 ASCL1 PAGR1 PIGN ZNG1C

Transcription factor: NEUROD1 (neuronal differentiation 1)
